# lesion of sciatic nerve

Organism: Mus musculus
Source: Alliance of Genome Resources disease annotations
Evidence codes: IEA electronic annotation

Associated genes (6):
- Bag1 (BCL2-associated athanogene 1): marker via orthology, IEA based on Bag1 (Rno)
- Ca3 (carbonic anhydrase 3): marker via orthology, IEA based on Ca3 (Rno)
- Rgs3 (regulator of G-protein signaling 3): marker via orthology, IEA based on Rgs3 (Rno)
- Rgs4 (regulator of G-protein signaling 4): marker via orthology, IEA based on Rgs4 (Rno)
- Sox2 (SRY (sex determining region Y)-box 2): marker via orthology, IEA based on Sox2 (Rno)
- Src (src proto-oncogene, non-receptor tyrosine kinase): marker via orthology, IEA based on Src (Rno)

Further genes annotated to more specific terms (124):
Abcc8 Abcc9 Agt Akap12 Amigo3 Apoa1 Apoe Bdkrb1 Bdkrb2 Bdnf Bloc1s2 C3 Cacna1d Cacna1h Cacna1i Capn1 Capn2 Casp12 Casp3 Casp7 Casp8 Cat Cav1 Ccl2 Ccl5
Cdkn1b Cers2 Cnr2 Crcp Creb1 Crh Crlf2 Cx3cr1 Cyp11a1 Cyp17a1 Dbn1 Elavl4 Fas Fgfr1 Fto Fubp1 Gc Gch1 Gdnf Gfra1 Gfra3 Gpx3 Grin1 Grin2b Gsk3b
Hgf Hmgb1 Hmox1 Hrh3 Hsd3b1 Icam1 Il10 Il1b Il1rn Il6 Il6ra Jak1 Jam3 Jun Kars1 Kcnc4 Kcnj11 Kcnj8 Lamp2 Lrp1 Mag Map2 Mc4r Mmp9 Mpz
Mtor Myh4 Nefh Nefl Nefm Nf1 Nfkbia Ngfr Nlgn2 Nlgn3 Nmnat1 Nos1ap Nrg1 Nts Oprl1 Oprm1 Pcna Pcsk5 Pdgfra Pdgfrb Plat Plau Pmp22 Ppargc1a Ptafr
Ptn Qars1 Ran Ranbp1 Rangap1 Rchy1 Reg3b Rgma Rpsa Scn10a Serpine1 Serpinf1 Sigmar1 Slc17a7 Slc17a8 Snw1 Sod1 Timp3 Tlr4 Tnf Tnfrsf1a Tnfrsf1b Trpv1 Tslp

Identifier: DOID:12528
Synonyms: sciatic nerve lesion; sciatic nerve lesions
Parent terms: is a mononeuritis of lower limb
Child terms with annotated genes: sciatic neuropathy (124)
